MPO Gene-Phenotype Associations
Organism: Mus musculus (genes given as human orthologs)
Source: Harmonizome
observed phenotypes of transgenic mice collected from mouse phenotyping studies

FSHR (early vaginal opening; the opening of the genital canal in a female occurring at an earlier than expected age (Mammalian Phenotype Ontology, MP_0008994))
NEURL1 (abnormal sperm connecting piece morphology; any structural anomaly in the segment of the sperm flagellum that attaches to the implantation fossa of the nucleus in the sperm head; from the remnant of the centriole at this point, the axoneme extends throughout the length of the flagellum (Mammalian Phenotype Ontology, MP_0009830))
GLI2, GLI3, ZFPM2 (abnormal right lung accessory lobe morphology; any structural anomaly of the right lung lobe which lies against the diaphragm and has a considerable volume residing in the left hemi-thorax (Mammalian Phenotype Ontology, MP_0009571))
DAB1 (thin body; lean or slender in form (Mammalian Phenotype Ontology, MP_0013138))
EPG5, TPP1 (neuronal cytoplasmic inclusions; presence of aggregates of protein within the cytoplasm of neurons; hallmark of neurodegenerative disorders (Mammalian Phenotype Ontology, MP_0011975))
SERPINE2 (reduced nmda receptor mediated synaptic activity in barrel cortex; lower than normal levels of excitatory synaptic current in the barrel cortex (Mammalian Phenotype Ontology, MP_0001909))
CCR9, IL15, IL15RA (decreased cd8-positive, gamma-delta intraepithelial t cell number; reduced number of a CD8-positive, gamma-delta T cell of the columnar epithelia such as in the gastrointestinal tract; intraepithelial T cells often have distinct developmental pathways and activation requirements (Mammalian Phenotype Ontology, MP_0008363))
AIRE, FAS, TK1 (thyroid inflammation)
CDK5R1, DAB1, MAP1B, MAPK8IP3, TOP2B, ZBTB18 (abnormal subplate morphology; any structural anomaly of the transient outer neural tube region that contains the first generated post-mitotic neurons that receive synaptic input from thalamic axons and in turn project axons to the developing cortical plate (Mammalian Phenotype Ontology, MP_0008440))
ACE (decreased angiotensin i-converting enzyme activity; reduced activity of the exopeptidase that catalyses the conversion of angiotensin I to angiotensin II, a potent vasoconstrictor, and is also involved in the inactivation of bradykinin (Mammalian Phenotype Ontology, MP_0003185))
KRAS, NF2, RINT1 (increased mesothelioma incidence; greater than the expected number of neoplasms derived from the lining cells of the pleura and peritoneum, in a specific population in a given time period; is composed of spindle cells or fibrous tissue which may enclose glandlike spaces lined by cuboidal cells (Mammalian Phenotype Ontology, MP_0010309))
CLPP, HSPD1, POLG2, RNASEH1, TFAM, TYK2 (disorganized mitochondrial cristae; derangement of the pattern of the inward folds of the mitochondrial inner membrane (Mammalian Phenotype Ontology, MP_0011636))
ALDH1A3 (absent nasolacrimal duct; absence of the paired channels leading from the lacrimal sacs to the inferior meatus of the nose, through which tears are conducted through the nasal cavity (Mammalian Phenotype Ontology, MP_0010712))
ABCD1, PEX1, SCD (increased saturated fatty acid level; elevated concentration of saturated aliphatic monocarboxylic acids derived from or contained in esterified form in an animal or vegetable fat, oil or wax; saturated fatty acids commonly have a chain of 4 to 28 carbons which contains no ethylenic or other unsaturated linkages between carbon atoms (Mammalian Phenotype Ontology, MP_0005284))
PKD1, TMEM107 (short presphenoid bone; reduced length of the anterior part of the body of the sphenoid bone in front of the basisphenoid; it is usually a separate bone in the young or fetus, but becomes a part of the sphenoid in the adult (Mammalian Phenotype Ontology, MP_0004451))
FGF10, FGFR2, MMP14, PAX6, PRDM16, SIX1 (decreased submandibular gland size; reduced size of either of the large major salivary glands situated beneath the mandible (Mammalian Phenotype Ontology, MP_0009520))
LGMN (abnormal kidney outer medulla outer stripe morphology; any structural anomaly of the region of the kidney outer medulla that lies just below the cortex; the proximal straight tubules are present in this region (Mammalian Phenotype Ontology, MP_0011379))
EMX2, PAX2, TP63 (absent oviduct; absence of the tube through which the ova pass from the ovary to the uterus (Mammalian Phenotype Ontology, MP_0003575))
BGN, COL6A3 (abnormal tendon collagen fibril morphology; any structural anomaly of the connective tissue bundles in the extracellular matrix of tendon tissue that are composed of collagen, and play a role in tissue strength and elasticity (Mammalian Phenotype Ontology, MP_0011643))
BMP7, DLX2, GSC, MN1, PRRX1 (small pterygoid bone; reduced size of the bone region which corresponds to the inner plate of the pterygoid process of the mammalian skull (Mammalian Phenotype Ontology, MP_0004456))
GDF3, SMAD2, SMARCC1 (absent endoderm; absence of the innermost of the three primary germ layers of the embryo (the others being mesoderm and ectoderm) that is formed during gastrulation (Mammalian Phenotype Ontology, MP_0013207))
HEY2, KLF3 (tricuspid valve regurgitation)
AGT, COL2A1, CYBB, PTGER3 (increased renal plasma flow rate; greater than the normal volume of plasma passing through the kidney per unit time (Mammalian Phenotype Ontology, MP_0005525))
ATOH7, NRL, PRPH2 (increased retinal cone cell number; greater number of one of the photoreceptor cell types in the retina, in which the photopigment is in invaginations of the cell membrane of the outer segment (Mammalian Phenotype Ontology, MP_0008445))
COL2A1 (radius hypoplasia; underdevelopment or reduced size, usually due to a reduced number of cells, in the short bone of the lateral forearm (Mammalian Phenotype Ontology, MP_0004356))
CYBB, HTR2B (decreased right ventricle systolic pressure; decrease in the pressure in the right ventricle as the heart contracts and pumps blood into the arteries (Mammalian Phenotype Ontology, MP_0010759))
APTX, TDP1 (abnormal single-strand dna break repair; anomaly in the process of repair of single strand breaks in DNA; repair of such breaks is mediated by the same enzyme systems as are used in base excision repair (Mammalian Phenotype Ontology, MP_0010947))
TUSC2 (decreased interleukin-15 secretion; reduction in the production or release of a cytokine that stimulates the proliferation of T-cells and can induce proliferation and differentiation of B-cells; interleukin-15 shares biological activities with interleukin-2 (Mammalian Phenotype Ontology, MP_0008676))
CYP19A1, ESR1, HTR2C, POMC, SOCS2 (increased renal fat pad weight; greater than average weight of the encapsulated adipose tissue associated with the kidney (Mammalian Phenotype Ontology, MP_0009302))
NKX3-1, TGFB2 (prostate gland anterior lobe hyperplasia; overdevelopment or increased size, usually due an increased number of cells in the anterior lobe of the prostate (Mammalian Phenotype Ontology, MP_0005305))
